Organism: Homo sapiens
Source: Harmonizome dataset NURSA Protein Complexes
Set type: protein complex
Association: protein-protein complex associations by identification of protein in complex recovered using IP-MS
Measurement: protein complex by immuno-precipitation followed by mass spectrometry

Genes (88):
GAPDH, CNOT1, CNOT9, SEPTIN2, AKAP9, HSPA8, CLTC, EPRS1, DSG1, RCN1, PCBP1, TTN, HNRNPU, ACTG1, HSPA5, DDX17, DDX5, TUBB, HNRNPF, NUP107, FASN, PCBP2, TCP1, ARHGEF2, PAWR,
XPO1, HSPA6, UBR5, LSM2, EWSR1, HNRNPK, CNOT12, RPRD2, RANGAP1, INF2, TCF20, CCDC50, RIF1, MATR3, LMNA, RUVBL2, UBAP2L, LOC100289143, TUBB2A, ACAP2, PDCD6, NBEAL2, RACGAP1, ZMIZ1, LYZ,
TUBB6, COPG1, CSTA, WRNIP1, NUMA1, SF3A1, TPR, PATL1, ACTG2, HNRNPH1, NAA15, CEP97, C4B, DSP, LOC344382, UBA52, MYH9, DCD, PCBP3, HCFC1, COPZ1, HSPB1, GTF3C5, CTTN, SLC12A5,
TUBA3E, GTF2I, VIM, RPLP0, HSP90AB1, HYPK, TRIP13, HSPD1, MPHOSPH9, KIF23, FLNA, CCAR2, TTK

Gene list: BL3742 (CBX6)
